H3K27me3 erythroblast mm9
Mus musculus, Enrichr library ENCODE Histone Modifications 2015

Set type: genes marked by a histone modification in a cell type, from ChIP-seq
Resource: http://genome.ucsc.edu/ENCODE/downloads.html

Genes (2711):
1110032F04Rik, 1110046J04Rik, 1500009L16Rik, 1500012K07Rik, 1700001G11Rik, 1700001L05Rik, 1700012B09Rik, 1700021N21Rik, 1700025N23Rik, 1700026D11Rik, 1700028D13Rik, 1700030C10Rik, 1700031A10Rik, 1700031P21Rik, 1700042O10Rik, 1700045H11Rik, 1700060C20Rik, 1700065J11Rik, 1700122O11Rik, 1810012K16Rik, 1810030O07Rik, 1810062G17Rik, 2010109A12Rik, 2200002D01Rik, 2310002D06Rik,
2310020H05Rik, 2310069G16Rik, 2410017I17Rik, 2610307P16Rik, 2610316D01Rik, 2810025M15Rik, 2900005J15Rik, 3010001F23Rik, 3110082J24Rik, 4732471J01Rik, 4833419F23Rik, 4833422C13Rik, 4930406D18Rik, 4930426L09Rik, 4930433N12Rik, 4930444P10Rik, 4930447C04Rik, 4930448H16Rik, 4930449E18Rik, 4930455B14Rik, 4930461G14Rik, 4930467K11Rik, 4930509E16Rik, 4930512B01Rik, 4930524O05Rik,
4930556M19Rik, 4930557J02Rik, 4930562C15Rik, 4930570G19Rik, 4930593A02Rik, 4931419H13Rik, 4931431B13Rik, 4932441J04Rik, 4933406I18Rik, 5031439G07Rik, 5033404E19Rik, 5730409E04Rik, 5730420D15Rik, 5730522E02Rik, 6530411M01Rik, 8030423F21Rik, 9030612E09Rik, 9030624G23Rik, 9130221F21Rik, 9330111N05Rik, 9330158H04Rik, 9430041J12Rik, 9530059O14Rik, 9530080O11Rik, A230070E04Rik,
A330009N23Rik, A330032B11Rik, A330041J22Rik, A630019I02Rik, A630075F10Rik, A630095N17Rik, A730020E08Rik, A830018L16Rik, A830052D11Rik, A930003O13Rik, A930011G23Rik, A930024E05Rik, Aard, Aatk, Abat, Abca1, Abca4, Abcb1a, Abcb1b, Abcc1, Abcc8, Abcc9, Abcd2, Abhd6, Abtb2,
Abtb3, Acan, Ache, Acot12, Acp3, Acsbg2, Acsf2, Acsm3, Actl10, Actn1, Actn2, Acvr1, Acvr1c, Acvr2a, Adam11, Adam12, Adamts10, Adamts13, Adamts14, Adamts15, Adamts16, Adamts17, Adamts18, Adamts19, Adamts2,
Adamts20, Adamts3, Adamts5, Adamts1, Adamts7, Adap1, Adarb2, Adcy2, Adcy3, Adcy8, Adcy9, Add3, Adgra2, Adgrb3, Adgre5, Adgrg5, Adgrg6, Adgrl3, Adgrl4, Adra1b, Adrb3, Adss1, Aebp1, AF529169, Afap1l2, Afdn,
Aff2, Agap1, Ager, Ago4, Agtr1a, Agtr1b, Ahr, AI115009, AI118078, AI317395, AI463170, AI593442, AI661453, AI854703, Aif1l, Aire, Ajap1, AK129341, Ak4, Akain1, Akap12, Akap13, Akap19, Akap3, Akap5,
Akip1, Akna, Akr7a5, Aldh1a3, Alk, Alkal1, Alox5, Alox5ap, Mak, Als2cl, Amer1, Amer3, Ammecr1, Amotl1, Amph, Amz1, Angel1, Angpt1, Angptl2, Ank, Ank2, Ankrd13d, Ankrd29, Ankrd34b, Ankrd44,
Ankrd50, Anks1b, Ano1, Ano4, Ano5, Ano6, Anxa11, Anxa5, Apbb1, Apcdd1, Hap1, Apln, Aplnr, Apol6, Apol7d, Apol9a, App, Appl1, Aqp3, Arap2, Arap3, Areg, Arfgef3, Arhgap20, Arhgap10,
Arhgap24, Arhgap26, Arhgap27os3, Arhgap29, Arhgap36, Arhgap42, Arhgap8, Arhgef16, Arhgef37, Arhgef40, Arhgef5, Arhgef6, Arid5b, Ark2c, Arl10, Armc3, Armcx1, Armcx5, Armh4, Arnt2, Arsb, Arsi, Arsj, Arxes1, Asah2,
Asap2, Asgr2, Asic2, Asic3, Aspg, Ass1, Astn1, Astn2, Asxl3, Atg4c, Atn1, Atosb, Atp10a, Atp11c, Atp12a, Atp2a3, Atp2c2, Atp6ap1, Atp6v0e2, Atp6v1b1, Atp8b1, Atp8b2, Atp9a, Atxn1, Auts2,
AW551984, Axin2, Axl, Aym1, B3galnt1, B3gnt2, B3gnt5, B3gnt7, B430212C06Rik, B430319G15Rik, B4galt6, Bace2, Bambi-ps1, Barhl1, Barx2, Basp1, Batf, BC016579, BC018473, BC021785, BC021891, BC030476, BC037032, BC048562, BC100451,
Bcat1, Bcl2, Bcl9, Bdnf, Bean1, Begain, Bend4, Bend5, Bend7, Best3, Bex2, Bex3, Bex4, Bhlhe22, Bhlhe23, Bicc1, Bicd1, Bicdl1, Bin1, Bmerb1, Bmp2, Bmp3, Bmper, Bmyc, Boll,
Bpi, Brcc3, Brinp2, Brsk1, Btbd3, Btbd9, Btg4, Btnl2, Btnl9, Bvht, C1qtnf2, C2cd4a, C5ar1, Ca10, Ca11, Ca14, Ca3, Ca7, Ca8, Cacna1a, Cacna1i, Cacna2d1, Cacnb2, Cacnb4, Cacng2,
Cadm3, Cadm4, Cadps, Cadps2, Calb1, Calb2, Calca, Calcb, Calcr, Cald1, Calhm1, Calhm2, Calhm6, Camk1, Camk1d, Camk4, Camkk2, Card10, Card6, Carmil1, Casr, Cass4, Cast, Catsperg1, Cav2,
Cavin1, Cavin3, Cblc, Cbln1, Cbln2, Cbln4, Cbr2, Cbr3, Cbs, Ccbe1, Ccdc112, Ccdc121, Ccdc13, Ccdc148, Ccdc149, Ccdc159, Ccdc17, Ccdc179, Ccdc182, Ccdc68, Ccdc69, Ccdc8, Ccdc80, Ccdc85a, Ccer2,
Ccn2, Ccn4, Ccnd1, Ccni, Ccser1, Cd109, Cd200, Cd207, Cd248, Cd300c, Cd34, Cd38, Cd40, Cd70, Cd72, Cd9, Cda, Cdc14b, Cdc42ep3, Cdc50b, Cdcp1, Cdcp2, Cdh1, Cdh11, Cdh18,
Cdh2, Cdh20, Cdh3, Cdh4, Cdh6, Cdh8, Cdhr2, Cdhr3, Cdk14, Cdk18, Cdk8, Cdkl1, Cdkl2, Cdv3, Cdx4, Cdyl, Cebpa, Cebpb, Celf4, Cep112, Cep55, Cers4, Cers5, Cers6, Ces4a,
Cetn2, Cfap20dc, Cfap263, Cfap276, Cfap299, Cfap44, Cfap65, Cfap69, Cfap73, Cfap74, Cfap77, Cfap90, Cfap91, Cfap97d1, Cfb, Cftr, Cga, Cgas, Ch25h, Chad, Chdh, Chmp4c, Chn2, Chodl, Chp2,
Chrm2, Chrm3, Chrna7, Chrnb4, Chst10, Chst13, Chst2, Chst7, Chst8, Cibar1, Cibar2, Cidea, Cimip2a, Ciroz, Cisd3, CK137956, Cldn11, Cldn12, Cldn14, Cldn23, Cldnd2, Clic3, Clic5, Clip2, Clmp,
Clstn2, Clvs1, Clvs2, Cma2, Cmklr1, Cmklr2, Cmtm3, Cmtm8, Cnfn, Cnksr2, Cnmd, Cnn3, Cnr1, Cnrip1, Cntln, Cntn1, Cntnap2, Cntnap3, Cntnap4, Cobl, Coch, Col11a1, Col12a1, Col13a1, Col15a1,
Col16a1, Col17a1, Col25a1, Col26a1, Col27a1, Col4a3, Col4a4, Col4a5, Col4a6, Col5a2, Col5a3, Col6a6, Col8a1, Col8a2, Colec12, Colq, Cop1, Coprs, Corin, Coxfa4l3, Cpe, Cplane1, Cplx1, Cpm, Cpsf4l,
Cpxm2, Cpz, Crabp1, Cracr2b, Creb5, Crim1, Cripto, Crispld2, Crmp1, Cry1, Cryba2, Crym, Csf1, Csf3, Csf3r, Csnk1e, Cspg4, Csrnp2, Csrp2, Cstf2, Ctif, Ctnna2, Ctnnd2, Ctrb1, Ctrcos,
Ctsc, Cttnbp2, Ctxn2, Ctxn3, Ctxnd1, Cuedc1, Cul9, Cwh43, Cxadr, Cxcl1, Cxcl11, Cxcl5, Cxcr4, Cxxc5, Cyba, Cyfip1, Cym, Cyp24a1, Cyp26a1, Cyp27a1, Cyp2d22, Cyp2r1, Cyp2s1, Cyp2u1, Cyp39a1,
Cyp46a1, Cyp4v3, Cyp7b1, Cyria, Cyrib, Cyyr1, D130043K22Rik, D230030E09Rik, D430019H16Rik, D430041D05Rik, D630003M21Rik, D630039A03Rik, D630045J12Rik, D6Ertd527e, D730050B12Rik, D7Ertd143e, D930020B18Rik, Daam2, Dach1, Dact1, Dact2, Dapk1, DBC1, Dbndd1, Dbndd2,
Dcaf5, Dcbld1, Dcbld2, Dcdc2a, Dclk1, Dclk3, Dcun1d4, Ddah1, Ddc, Ddit4l, Ddx19b, Ddx4, Cr2, Defb21, Defb26, Degs2, Dennd11, Dennd1b, Dennd2a, Dennd2d, Dennd3, Dennd5b, Depdc7, Des, Dgka,
Dgkb, Dgke, Dgkg, Dgki, Dgkk, Dhcr24, Dhrs7, Hrh2, Diaph2, Dip2c, Dipk1b, Diras2, Dkk2, Dkk3, Dleu7, Dlg2, Dlgap2, Dlk1, Dlx6os2, Dmrta1, Dmrtc1a, Dnaaf11, Dnah1, Dnah10, Dnah7a,
Dnah9, Dnai2, Dnai3, Dnajc6, Dnase1l1, Dnm3, Dnmbp, Dnmt3b, Dnmt3l, Dock10, Dock11, Dock8, Dok5, Dok6, Dpep1, Dpep2, Dpf1, Dpp10, Dpp4, Dpp6, Dpy19l2, Dpyd, Dpys, Drp2, Dpysl3,
Dpysl4, Dram1, Draxin, Drd2, Drgx, Dsc2, Dsc3, Dscaml1, Dsg2, Dst, Dusp12, Dusp14, Dusp15, Dusp16, Dusp29, Dusp6, Dync1i1, Dzip1l, E030013I19Rik, E130102H24Rik, E130201H02Rik, E230025N22Rik, E530011L22Rik, Ebf2, Ebi3,
Echdc2, Eda, Eda2r, Edn3, Ednra, Eef1a2, Eeig1, Efcab10, Efemp1, Efemp2, Efhb, Efna5, Efnb1, Efr3b, Egf, Egfem1, Egflam, Egfr, Egln1, Ehd2, Ehd3, Eif4e3, Elac1, Elapor2, Elavl2,
Elavl4, Elf4, Ell3, Elmo1, Elovl2, Elovl5, Elovl6, Emb, Emd, Emid1, Emilin2, Emp2, Endog, Eno3, Enpp1, Enpp2, Entpd1, Entpd2, Entpd3, Entrep1, Epas1, Epb41l1, Epb41l3, Epb41l4a, Epha1,
Epha3, Epha4, Epha6, Ephb2, Ephb4, Ephb6, Ephx1, Ephx4, Epm2a, Epx, Erbb2, Ereg, Erich2, Erich6, Errfi1, Esrp2, Esrrb, Etnppl, Ets2, Etv1, Etv5, Eva1a, Evc, Evl, Exoc6b,
Exph5, F3, Fabp7, Fads3, Fads6, Fam110b, Fam124b, Fam135a, Fam135b, Fam13c, Fam162b, Fam171b, Fam174b, Fam181b, Fam184a, Fam184b, Fam199x, Fam20c, Fam236e, Fam237b, Fam43b, Fam78a, Fam78b, Fam89a, Fap,
Far2, Farp1, Fas, Faxc, Fbln5, Fbln7, Fbn1, Fbn2, Fbp1, Fbxl2, Fbxl3, Fbxl7, Fbxo15, Fbxo17, Fbxo21, Fbxo32, Fbxo43, Fcgr1, Fcgr4, Fcrlb, Fdx1, Fermt1, Fermt2, Fes, Fgd5,
Fgf10, Fgf12, Fgf13, Fgf14, Fgf16, Fgf20, Fgf22, Fgf5, Fgf9, Fgfr1, Fgfr4, Fgl2, Fgr, Fhl2, Fhl3, Fhod3, Fibin, Fign, Filip1, Fkbp5, Flnc, Flrt1, Flt3, Flt4, Flvcr2,
Fmnl1, Fmr1, Fmr1os, Fn1, Fnbp1, Fnbp1l, Fndc10, Fndc3b, Fndc3c1, Fndc8, Foxb2, Foxd3, Foxi2, Foxn4, Foxo1, Foxred2, Frem1, Frem2, Frem3, Frmd3, Frmd4a, Frmd4b, Frmpd1, Frrs1l, Fry,
Frzb, Fsd1, Fstl1, Fstl3, Fstl4, Fut1, Fut4, Fxyd5, Fxyd6, Fxyd7, Fzd3, Fzd6, Fzd7, Fzd8, Fzd9, Gab1, Gabra1, Gabra2, Gabra3, Gabra5, Gabrb1, Gabrb2, Gabrb3, Gabrg3, Gabrq,
Gad2, Gal3st4, Galnt11, Galnt12, Galnt13, Galnt14, Galnt15, Galnt17, Galnt18, Galnt2, Galnt3, Galnt7, Galp, Galr1, Gas2, Gas2l2, Gata6, Gatm, Gbp5, Gca, Gcnt2, Gdap1l1, Gdf15, Gdnf, Gdpd5,
Gem, Gfra1, Ggn, Ggta1, Ghr, Ghrhr, Ghsr, Gipc2, Gipc3, Gja4, Gja5, Gjb2, Gjb5, Gjb6, Gk, Gk5, Gldc, Gldn, Gli3, Glis3, Glra1, Glra4, Glrb, Glt1d1, Glt28d2,
Glt6d2, Gm10046, Gm10190, Gm10364, Gm10406, Gm10409, Gm10549, Gm10578, Gm10584, Gm10649, Gm11240, Gm11346, Gm11992, Gm12530, Gm128, Gm13031, Gm13238, Gm13279, Gm13547, Gm13629, Gm14137, Gm14169, Gm14204, Gm14379, Gm14634,
Gm15850, Gm1604b, Gm16063, Gm1647, Gm16701, Gm16702, Gm16793, Gm16894, Gm1715, Gm19277, Gm19466, Gm19689, Gm20556, Gm2061, Gm21586, Gm21953, Gm2897, Gm3020, Gm3230, Gm3336, Gm3500, Gm3558, Gm3696, Gm4262, Gm4349,
Gm5091, Gm5095, Gm5105, Gm5124, Gm5148, Gm527, Gm5468, Gm5878, Gm6116, Gm973, Gm9767, Gm9899, Gm9920, Gm9962, Gna14, Gna15, Gnai1, Gnal, Gnaz, Gnb4, Gne, Gng11, Gng2, Gng4, Gng7,
Gnmt, Golm2, Gpat3, Gpc1, Gpc2, Gpc3, Gpc5, Gpd1, Gphn, Gpm6a, Gpm6b, Gpr101, Gpr12, Gpr137b, Gpr137b-ps, Gpr139, Gpr143, Gpr156, Gpr158, Gpr165, Gpr180, Gpr25, Gpr27, Gpr37, Gpr50,
Gpr62, Gpr65, Gpr68, Gpr75, Gpr83, Gprasp1, Gprc5a, Gprc5c, Gpsm3, Gpx3, Gramd1b, Gramd2b, Greb1l, Gria1, Grid2, Grik2, Grik5, Grip1, Grip2, Grm2, Grm3, Grm5, Grtp1, Gsdme, Gsto1,
Gstt1, Gstt3, Gtf2a1l, Guca1b, Gucy1a1, Gucy1a2, Gucy1b1, Gulp1, Gxylt2, H2-Ea, H2-K1, H2-M5, H2-Ob, H2-Q10, H2-Q5, H2-T11-ps, Hacd1, Hamp, Hapln1, Hapln3, Hapstr2, Has2, Hba-a1, Hbq1b, Hcar1,
Hcfc1, Hck, Hcn1, Hdgfl3, Hebp2, Hectd2, Hecw1, Henmt1, Hepacam2, Hfe, Hgd, Hhat, Hhex, Hhip, Hhipl1, Hic1, Hivep3, Hjv, Hk1, Hkdc1, Hmcn1, Hmga2, Hmgb3, Hmgcll1, Hoga1,
Homer3, Hook1, Hopx, Hormad1, Hoxd8, Hpgd, Hpse, Hrh1, Hrh4, Hrk, Hs3st1, Hs3st4, Hs6st2, Hs6st3, Hsf2, Hspb8, Hspg2, Htr1b, Htr1d, Htr1f, Htr2a, Htr2c, Htr3a, Htr5a, Htr5b,
Htr7, Htra1, Htra3, Htra4, Huwe1, Hvcn1, Hydin, Idh3g, Ier3, Ier5l, Ifit1, Ifit1bl2, Ifitm7, Ifna4, Ifngr2, Ift81, Igbp1, Igf1, Igf2bp2, Igfbp2, Igfbp3, Igfbpl1, Igsf11, Igsf21, Il10ra,
Il12rb2, Il13ra1, Il15, Il15ra, Il17d, Il17ra, Il17rb, Il17re, Il1rapl1, Il1rapl2, Il22ra1, Il23a, Il31, Il7, Ildr2, Ina, Inava, Inf2, Inhbb, Inpp1, Inpp5j, Inppl1, Insc, Insm1, Insm2,
Iqgap2, Iqsec1, Iqsec3, Irak1, Irf4, Irf6, Irs3, Irx1, Irx6, Ism1, Itga11, Itga2, Itga6, Itga8, Itgb8, Itih5, Itpr2, Itpr3, Itprid2, Itpripl2, Izumo1r, Jakmip3, Jam2, Jazf1, Jmjd1c,
Jph1, Jun, Junb, Kank1, Kank2, Kank3, Kank4, Kantr, Kbtbd11, Kcna3, Kcna4, Kcna6, Kcnab1, Kcnab2, Kcnb1, Kcnc1, Kcnc2, Kcnc4, Kcnd1, Kcnd3, Kcne2, Kcng3, Kcnh1, Kcnh5, Kcnh7,
Kcnip1, Kcnj2, Kcnj3, Kcnj5, Kcnj6, Kcnj8, Kcnk1, Kcnk15, Kcnk3, Kcnk6, Kcnmb2, Kcnmb4, Kcnn1, Kcnn2, Kcnq5, Kcns3, Kcnt2, Kcnv1, Kctd11, Kctd12, Kctd15, Kdm2b, Kdm5b, Kdr, Khdrbs2,
Khdrbs3, Kif13a, Kif1b, Kif21a, Kif21b, Kif26b, Kif5c, Kirrel1, Kis2, Kl, Klc2, Klf4, Klf6, Klhl1, Klhl13, Klhl14, Klhl29, Klhl34, Klhl5, Klhl8, Klk8, Krabd3, Krt222, Krt7, Krt76,
Krt8, Krt81, Krt83, Krt85, Krtap10-10, Krtap10-31, Krtap10-34, Krtap12-22, Krtap17-1, Krtap4-13, Krtap4-21, Krtap5-2, Krtap5-20, Krtap5-3, Krtap5-5, Ksr1, Ky, Kyat3, L1td1, L3mbtl3, L3mbtl4, Lama3, Lama4, Lamb1, Lamc2,
Lancl3, Large1, Larp6, Las1l, Lasp1, Lbh, Lca5, Ldaf1, Ldhb, Lepr, Letmd1, Lgi1, Lgi2, Lgr4, Lhcgr, Lhfpl3, Lhfpl4, Lhfpl5, Limch1, Limd2, Lin7a, Lingo2, Lipt2, Lix1l, Lmcd1,
Lmo4, LOC100503496, LOC100861615, Lonrf3, Lox, Loxl2, Loxl4, Lpar1, Lpar2, Lpcat2, Lpgat1, Lpin3, Lpl, Lpp, Lppos, Lrat, Lratd2, Lrch2, Lrfn1, Lrfn2, Lrfn3, Lrfn4, Lrfn5, Lrg1, Lrig1,
Lrig3, Lrmda, Lrp2, Lrp2bp, Lrp5, Lrrc10, Lrrc38, Lrrc3b, Lrrc49, Lrrc4c, Lrrc73, Lrrc8d, Lrrc9, Lrrd1, Lrrfip1, Lrrk2, Lrrn2, Lsamp, Ltbr, Ltc4s, Lurap1, Lurap1l, Luzp2, Lvrn, Ly6e,
Ly6g6f, Ly6h, Ly75, Lyg1, Lyg2, Lypd1, Lypd5, Lypd6, Lypd6b, Lyve1, Lyzl4, Macf1, Macroh2a2, Mafb, Maff, Magea4, Maged2, Magee1, Magi2, Magt1, Mal2, Mamdc2, Man2a1, Man2a2, Maneal,
Mansc1, Map10, Map1lc3a, Map2, Map3k3, Map3k5, Map3k8, Map3k9, Map4k3, Gckr, Map6d1, Map7d1, Map9, Mapk12, Mapre2, Ebf3, Mapre3, Marchf1, Marchf10, Marchf11, Marchf4, Marcks, Marveld2, Masp1, Mast4, Matn1,
Matn3, Mb, Mb21d2, Mboat1, Mboat2, Lpcat4, Mc4r, Mc5r, Mcc, Mcoln2, Mctp1, Mctp2, Mdfic, Me3, Mecp2, Med14, Medag, Meg3, Megf6, Mei4, Meox2, Mesp1, Mesp2, Mettl24, Mex3b, Mex3d,
Mfsd6, Mgat3, Mgp, Mhrt, Miat, Mical2, Micall1, Milr1, Mir100hg, Mir128-2, Mir1901, Mir1903, Mir1907, MIR193, Mir1982, Mir202, Mir290a, Mir291a, Mir291b, Mir292, Mir34b, Mir34c, Mir449c, Mir5046, Mir5103,
Mir5130, Mir676, Mir718, Mir7b, Mir9-2hg, Mir92b, Mira, Mkx, Mlf1, Mlycd, Mmgt1, Mme, Mmp15, Mmp16, Mmp17, Mmp2, Mmp23, Mmp25, Mmp28, Mogat1, Mogat2, Morc4, Morn3, Morrbid, Moxd1,
Mpdz, Pfn2, Mplkipl1, Mpped1, Mpped2, Mpv17l, Mrc2, Mreg, Mrgpre, Mrgprg, Mroh5, Mrps6, Msantd3, Msc, Msgn1, Msmb, Msrb3, Mtarc1, Mtcl2, Mtcp1, Mthfd2l, Mtmr7, Mtnr1b, Mtss2, Myb,
Mybl1, Myef2l, Myh11, Myh14, Myh7, Myl9, Mylk2, Myo10, Myo1b, Myo3a, Myo5a, Myo5b, Myo5c, Myocd, Myocos, Myod1, Myof, Myrf, Myrip, Naa10, Nab1, Nalcn, Nanog, Nap1l2, Nap1l3,
Nap1l5, Nbea, Ncald, Ncam2, Ncs1, Ndn, Ndp, Ndufa1, Nebl, Necab1, Nectin1, Nectin3, Nectin4, Nedd4l, Negr1, Nek5, Nell1, Neo1, Neto1, Neu2, Neurl1a, Neurod1, Neurog3, Nfam1, Nfatc1,
Nfatc2, Nfil3, Nfkb1, Ngef, Ngf, Nherf1, Niban1, Niban2, Nicol1, Nid1, Nid2, Nipal2, Nipal4, Nkain2, Nlgn2, Nlrp10, Nlrp5-ps, Nmbr, Nme2, Nme5, Nmnat2, Nmu, Nnat, Nnt, Nono,
Nos1, Notch1, Nova1, Npas2, Npb, Npbwr1, Npffr2, Nphp3, Nphs1, Npm3-ps1, Npnt, Npr2, Npr3, Npy1r, Npy2r, Npy5r, Nr0b1, Nr1d2, Nrbp2, Nrep, Nrg1, Nrg2, Nrg3, Nrg4, Nrgn,
Nsdhl, Nsg1, Nsg2, Nsun7, Nt5c2, Nt5e, Ntm, Ntn3, Ntn4, Ntng1, Ntrk2, Ntsr2, Nuak1, Nudt10, Nup62cl, Nxn, Nxph2, Nxph3, Nynrin, Oacyl, Oas1a, Odf1, Odf4, Ofd1, Olfm2,
Olfml2b, OLFR64, Ooep, Opcml, Oprk1, Oprl1, Or10ad1c, Or10c1, Or10g3b, Or10h28, Or10k2, Or10v1, Or10v5, Or11m3, Or2b11, Or2t43, Or2t47, Or52a5, Or55b10, Or6ae1, Or7c19, Or9s13, Orai3, Osbp2, Osbpl5,
Osbpl6, Osmr, Otop1, Otop2, Otop3, Otud1, Otud3, Otud6a, Otud7a, Oxct1, Oxct2b, Oxr1, Oxtr, P2rx1, P2rx2, P2ry1, P2ry2, P3h2, P4htm, Padi2, Padi6, Pafah1b3, Pak5, Pakap, Pald1,
Palm3, Palmd, Pamr1, Pank1, Panx1, Paox, Paqr8, Pard3b, Parm1, Parp8, Parva, Patj, Pax1, Pbx4, Pcdh10, Pcdh12, Pcdh18, Pcdh7, Pcdh9, Pcdhac1, Pcdhac2, Pcdhb1, Pcdhga3, Pcdhga6, Pcdhga7,
Pcdhgc4, Pced1b, Pcnx1, Pcolce2, Pcsk1, Pcsk2, Pcsk6, Pcsk9, Pde10a, Pde11a, Pde1b, Pde1c, Pde2a, Pde3a, Pde4dip, Pde7b, Pde8b, Pdgfa, Pdgfc, Pdgfd, Pdgfra, Pdk4, Pdlim2, Pdlim3, Pdpn,
Pdyn, Pdzd4, Pdzrn3, Pear1, Pecam1, Peg3, Pemt, Penk, Perp, Pf4, Pfkfb3, Pgam2, Pgap1, Pgbd5, Pgcka1, Pgm5, Pgpep1l, Pgr15l, Phactr2, Phactr3, Phc1, Phc2, Phgdh, Phka2, Phlda3,
Phldb2, Phldb3, Phox2a, Phyhipl, Pid1, Piezo2, Pigz, Pik3ap1, Pik3c2b, Pik3r5, Pim2, Pirt, Pkd2l1, Pkdcc, Pkia, Pkib, Pkp2, Pkp4, Pla2g10, Pla2g4e, Pla2g7, Plaat1, Plac1, Plac8, Plac9,
Plagl1, Platr21, Plbd1, Plcb1, Plcg2, Plcl1, Plcxd3, Pld1, Pld5, Pld6, Plec, Plek2, Plekha1, Plekha5, Plekhd1, Plekhd1os, Plekhg6, Plekhh1, Plod1, Plod2, Plpp2, Plpp4, Plpp6, Plppr1, Plppr5,
Pls1, Pls3, Pltp, Plxdc2, Plxna1, Ccn3, Plxnb1, Plxnc1, Pm20d1, Pmaip1, Pnma2, Pnma3, Pnma8b, Pnmt, Podn, Poglut3, Pola1, Rbp4, Pomc, Pomgnt2, Popdc3, Porcn, Pou2af3, Pou3f2, Pparg, Ppfia2,
Ppfibp1, Ppic, Ppm1e, Ppm1h, Ppm1j, Ppp1cc, Ppp1r14c, Ppp1r2-ps3, Ppp1r3b, Ppp1r3g, Ppp1r42, Ppp1r9a, Ppp2r3a, Ppp2r5a, Prag1, Prdm14, Prdm16, Prdm5, Prdm9, Prelid3a, Prex2, Prima1, Prkaa2, Prkag2, Prkca,
Prkcb, Prkce, Prkch, Prkcq, Prkd1, Pkd2, Prkg2, Prkx, Prlr, Prmt8, Prnd, Proc, Proca1, Prodh2, Prok2, Prom2, Pros1, Proser2, Prr15, Prr15l, Prr16, Prr23a1, Prr23a2, Prr23a3, Prr5,
Prrc1, Prrg4, Prss12, Prss23, Prss27, Prss34, Prss41, Prss54, Prss8, Prtg, Psors1c2, Pstpip1, Ptafr, Ptchd3, Pten, Ptgdr, Ptgds, Ptger3, Pgf, Ptgfr, Ptgis, Ptgr3, Ptgs2, Ptgs2os, Pth2r, Ptk7,
Ptpn14, Ptpn22, Ptpn9, Ptprb, Ptprd, Ptprg, Ptprk, Ptprm, Ptprr, Ptprz1, Purg, Pvalb, Pvr, Pxdn, Pxk, Pmp22, Pxylp1, Pygb, Pygo1, Pyy, Qprt, Qrfp, Qrfpr, Qrfprl, Rab11fip4,
Rab19, Rab27a, Rab36, Rab37, Rab39a, Rab6b, Rab9b, Rabl2, Rac3, Rad51ap2, Rai14, Rala, Ralgds, Ramp3, Rap1gap, Rap2a, Rapgef4, Raph1, Rarb, Rarres1, Rasal2, Rasd1, Rasef, Rasgef1a, Rasgef1b,
Rasgrf1, Rasgrf2, Rasgrp1, Rasgrp2, Rassf6, Raver2, Rbbp8, Rbfox1, Rbfox3, Rbm24, Rbm46, Rbm46os, Rbms1, Rbmxl2, Rcan2, Rdh12, Reck, Reep2, Rel, Renbp, Repin1, Reps2, Rflna, Rflnb, Rfpl4,
Rfx6, Rfx7, Rgl1, Rgs17, Rgs2, Rgs4, Rgs6, Rgs7, Rhobtb3, Rhoq, Rhox3g, Ribc2, Rigi, Rims1, Rims2, Rin2, Ripk4, Ripor1, Rln3, Rnase11, Rnd2, Rnf113a1, Rnf144a, Rnf157, Rnf182,
Rnf183, Rnf224, Rnf225, Rnpepl1, Robo1, Robo2, Ror2, Ror1, Rorc, Rph3a, Rpl10, Rps23rg1, Rps4l, Rps6ka3, Rrad, Rragb, Rras2, Rrs1, Rspo1, Rspo2, Rtl4, Rtl8c, Rtn1, Rtn2, Rufy2, Rundc1,
Rundc3b, Rusc2, Ryr1, Ryr2, S100a1, S100a10, S100a13, S100z, S1pr3, S1pr5, Saa1, Saa2, Sack1c, Sacs, Samd4, Samd5, Sap30l, Sash1, Saxo4, Scamp1, Scamp5, Scara3, Scarb2, Scarf1, Scd4,
Scg3, Scgb3a1, Scgn, Scn10a, Scn1a, Scn2b, Scn3b, Scn9a, Scnn1a, Scnn1b, Scx, Sdc2, Sdc4, Sdk2, Sdr42e1, Tdh, Sec24d, Sectm1a, Sel1l3, Selenbp2, Selenon, Sema3c, Sema3d, Sema3e, Sema4g,
Sema6d, Septin10, Septin6, Serf1, Serp2, Serpine2, Serpinf1, Serping1, Sertad4b, Sertm1, Sestd1, Set, Setbp1, Sfmbt1, Sfmbt2, Sfrp1, Sfrp2, Sp5, Sftpc, Sfxn5, Sgca, Sgip1, Sgk2, Sgms1, Sgo2b, Sgpp1,
Sgpp2, Sgsm1, Sh2b2, Sh2d2a, Sh3bgr, Sh3gl2, Sh3gl3, Sh3kbp1, Shank2, Shank3, Shisa2, Shisa3, Shisa5, Shisa6, Shisal2b, Shmt1, Shroom2, Shroom3, Shtn1, Siah2, Sidt1, Sirpa, Sit1, Ski, Slain1,
Slain2, Slc10a1, Slc12a2, Slc12a8, Slc14a1, Slc15a3, Slc16a12, Slc16a14, Slc16a2, Slc16a5, Slc16a9, Slc18a2, Slc18b1, Slc19a3, Slc1a1, Slc1a3, Slc1a6, Slc22a15, Slc22a21, Slc24a2, Slc25a15, Gda, Slc25a24, Slc25a27, Slc25a4,
Slc25a48, Slc26a5, Slc26a9, Slc27a2, Slc27a3, Slc27a4, Slc27a6, Slc2a10, Slc2a12, Slc2a3, Slc2a5, Slc30a10, Slc30a2, Slc30a4, Slc31a2, Slc32a1, Slc34a2, Slc35f1, Slc35f2, Slc35f4, Slc36a1os, Slc37a2, Slc38a1, Slc38a3, Slc38a8,
Slc39a14, Slc44a3, Slc45a3, Slc46a2, Slc4a11, Slc4a4, Slc5a1, Slc5a3, Slc5a7, Slc5a8, Slc66a1, Slc6a11, Slc6a13, Slc6a15, Slc6a2, Slc6a5, Slc6a7, Slc7a10, Slc7a14, Slc7a3, Slc7a6, Slc8b1, Slc9a2, Slc9a7, Slc9a9,
Slc9b2, Slco4c1, Slco5a1, Slfn10, Slfn2, Slfn9, Slitrk4, Slurp2, Smad9, Smarca1, Smarca2, Smarca5, Smc1b, Smim24, Smim43, Smkr1-ps, Sms, Snai2, Snap91, Sncaip, Snhg11, Snn, Snrk, Sntb1, Sntg1,
Snx33, Snx9, Soat1, Sobp, Socs2, Sorbs3, Sorcs1, Sorcs2, Sorl1, Sowahc, Sowahd, Sox5, Sp7, Sp8, Spaca3, Spag16, Spag4, Spag6, Spata18, Spata2l, Spata32, Spata6l, Spatc1, Spats2l, Spdye4a,
Speer5-ps1, Sphkap, Spi1, Spink2, Spint1, Spmap2, Spns2, Sprn, Spry1, Spry2, Sptb, Sptssb, Spz1, Srd5a2, Srgap1, Srgn, Srpx, Srrm4, Ssbp4, Ssr4, St14, St3gal6, St6gal2, St8sia1, St8sia5,
St8sia6, Stac, Stag3, Stard10, Stard13, Stat4, Stau2, Stbd1, Stc2, Steap1, Stk26, Stk32a, Stmn4, Stmnd1, Ston2, Stpg2, Stra6l, Strc, Strip2, Stx1a, Stxbp5l, Sulf1, Sult4a1, Sun3, Susd4,
Susd5, Sv2b, Svep1, Sybu, Sycp2, Syk, Syn1, Synb, Syndig1, Syndig1l, Syne1, Syngr3, Synm, Synpo, Synpo2, Syt1, Syt10, Syt15, Syt9, Sytl4, T, Tac1, Tacc2, Tacr1, Tacr3,
Tafa2, Tafa4, Tal2, Tamalin, Tanc1, Tank, TAZ, Tbata, Tbc1d19, Tbc1d4, Tc2n, Tcea3, Tcf23, Tcim, Tcp11l1, Tcp11x2, Tcte2, Tdrkh, Tdrp, Tecta, Tek, Tekt1, Tekt3, Tekt5, Tektl1,
Tent5b, Terb1, Tert, Tesc, Teshl, Tex264, Tex44, Tfap2d, Tfcp2l1, Tgfbi, Tgif2, Thbd, Thbs1, Them7, Thnsl2, Thoc2, Thpo, Thrb, Thsd1, Thsd7a, Tigar, Timp2, Tjp2, Tll1, Tlr2,
Tmbim1, Tmc5, Tmc7, Tmcc1, Tmeff1, Tmeff2, Tmem108, Tmem109, Tmem117, Tmem121b, Tmem125, Tmem130, Tmem132c, Tmem150a, Tmem158, Tmem163, Tmem164, Tmem184c, Tmem196, Tmem205, Tmem215, Tmem25, Tmem26, Tmem35a, Tmem37,
Tmem45b, Tmem51, Tmem51os1, Tmem63c, Tmem91, Tmem98, Tmie, Tmod2, Tmprss2, Tmsb4x, Tnc, Tnfaip6, Tnfrsf11a, Tnfrsf11b, Tnfrsf19, Tnfrsf1a, Tnfrsf1b, Tnfrsf22, Tnfrsf8, Tnfsf11, Tnfsf13, Tnfsf13b, Tnfsf14, Tnik, Tnk1,
Tnp1, Tnrc18, Tns3, Tomm20l, Tox3, Tpm3, Tpst1, Traf3, Tram1l1, Tram2, Trappc2, Trarg1, Treh, Trerf1, Trf, Trhde, Trhr2, Trib1, Tril, Trim16, Trim17, Trim35, Trim40, Trim6, Trim63,
Trim67, Trim7, Trim72, Trim9, Trio, Trip6, Trpa1, Trpc3, Trpc4, Trpc5, Trpc6, Trpm1, Trpm3, Trpm6, Trps1, Tsc22d1, Tsc22d3, Tshz2, Tsks, Tslp, Tspan11, Tspan13, Tspan15, Tspan17, Tspan2os,
Tspan7, Tspan9, Tspyl4, Tspyl5, Ttc14, Ttc24, Ttc39c, Ttc9b, Ttl, Ttll3, Ttll6, Ttll9, Ttpa, Tub, Tuba1a, Tubb2b, Tubb4a, Uap1l1, Ubash3b, Ube2e1, Ube2e2, Ube2q2, Ubl4a, Ubtd2, Uchl1,
Ucp1, Ugp2, Ugt1a10, Ugt8a, Ulk2, Unc5c, Unc5d, Unc79, Unc80, Upp1, Urad, Usp13, Usp27x, Usp29, Usp43, Usp44, Usp9x, Ust, Vangl2, Vat1l, Vav3, Vcan, Vegfa, Vegfc, Vgll3,
Vim, Vldlr, Vmn2r29, Vmo1, Vpreb3, Vsig10, Vsig2, Vsir, Vsnl1, Vstm2b, Vsx1, Vwa2, Wasf3, Wbp2nl, Wdfy3, Wdr17, Wdr35, Wdr44, Wdr86, Wfdc1, Wfdc10, Wfdc2, Wfdc5, Wls, Wscd1,
Wtip, Wwc2, Wwtr1, Xk, Xkr4, Xkr7, Xlr3a, Xlr4b, Xlr4c, Xylt2, Yipf6, Zar1l, Zbed3, Zbtb10, Zbtb16, Zbtb18, Zbtb39, Zbtb47, Zbtb7b, Zbtb8a, Zbtb8b, Zc2hc1c, Zc3h12b, Zc3h12d, Zc3h7b,
Zcchc12, Zcchc13, Zcchc18, Zcchc24, Zdhhc15, Zdhhc21, Zdhhc23, Zdhhc8, Zdhhc9, Zeb1os1, Zfp184, Zfp202, Zfp275, Zfp354a, Zfp358, Zfp37, Zfp385b, Zfp385c, Zfp422, Zfp459, Zfp462, Zfp488, Zfp503, Zfp518b, Zfp523,
Zfp532, Zfp618, Zfp623, Zfp629, Zfp641, Zfp647, Zfp658, Zfp661, Zfp697, Zfp777, Zfp804a, Zfp804b, Zfp810, Zfp811, Zfp819, Zfp872, Zfp9, Zfpm2, Zhx2, Zkscan16, Zkscan17, Zkscan2, Zmat3, Zmat4, Znrf1,
Zrsr2, Zswim2, Zswim6, Zyx
